# Manic mood

Organism: Homo sapiens
Source: DisGeNET, curated associations
Class: Finding

Associated genes (4):
- CCK (cholecystokinin): score 0.30; PSYGENET; 1 papers
- HSPA4 (heat shock protein family A (Hsp70) member 4): score 0.30; PSYGENET; 1 papers
- STAB1 (stabilin 1): score 0.30; PSYGENET; 1 papers
- SHANK3 (SH3 and multiple ankyrin repeat domains 3): score 0.30; PSYGENET; 1 papers

UMLS: C0564408
